RNA metabolic process (GO:0016070)
Caenorhabditis elegans, WormEnrichr library GO Biological Process 2018

Set type: genes annotated to a Gene Ontology biological process

Genes (42):
adr-2, C08F8.2, casc-3, cdd-1, cdd-2, cgh-1, clpf-1, cps-6, crn-3, crn-4, crn-5, dcr-1, dcs-1, dis-3, disl-2, drsh-1, eri-1, F18H3.4, F52C12.6, fox-1, gld-2, gld-3, glh-1, glh-2, K07C5.3,
lig-1, lsm-1, lsm-7, lsm-8, mtr-4, pab-1, pcn-1, pnpt-1, pola-1, pole-1, rnst-2, skih-2, smg-2, smg-5, snr-7, tsn-1, unc-75
